Organism: Homo sapiens
Source: Enrichr library Azimuth 2023
Set type: marker genes of a cell type
Resource: https://azimuth.hubmapconsortium.org/

Genes (9):
- BANK1 (B cell scaffold protein with ankyrin repeats 1)
- CD74 (CD74 molecule)
- CD79B (CD79b molecule)
- HLA-DQA1 (major histocompatibility complex, class II, DQ alpha 1)
- IGHM (immunoglobulin heavy constant mu)
- MEF2C (myocyte enhancer factor 2C)
- MS4A1 (membrane spanning 4-domains A1)
- RALGPS2 (Ral GEF with PH domain and SH3 binding motif 2)
- TNFRSF13C (TNF receptor superfamily member 13C)

Gene list: PBMC-L1-B Cell
